Organism: Danio rerio
Source: FishEnrichr library GO Cellular Component 2018
Set type: genes annotated to a Gene Ontology cellular component

Genes (74):
- arfgap2 (ARF GTPase activating protein 2)
- arfgap3 (ARF GTPase activating protein 3)
- arfgef1 (ARF guanine nucleotide exchange factor 1)
- arfgef2 (ARF guanine nucleotide exchange factor 2)
- arfip1 (ARF interacting protein 1)
- arfip2a (ARF interacting protein 2a)
- arfip2b (ARF interacting protein 2b)
- arl1 (ARF like GTPase 1)
- arl5a (ARF like GTPase 5A)
- arl5c (ARF like GTPase 5C)
- arl8 (ADP-ribosylation factor-like 8)
- atp11a (ATPase phospholipid transporting 11A)
- atp11c (ATPase phospholipid transporting 11C (ATP11C blood group))
- atp7a (ATPase copper transporting alpha)
- atp8a1 (ATPase phospholipid transporting 8A1)
- atp9b (ATPase phospholipid transporting 9B)
- chac1 (ChaC glutathione specific gamma-glutamylcyclotransferase 1)
- chst1 (carbohydrate sulfotransferase 1)
- chst2a (carbohydrate sulfotransferase 2a)
- chst2b (carbohydrate sulfotransferase 2b)
- chst3a (carbohydrate sulfotransferase 3a)
- chst3b (carbohydrate sulfotransferase 3b)
- chst6 (carbohydrate sulfotransferase 6)
- chst7 (carbohydrate sulfotransferase 7)
- clasp2 (cytoplasmic linker associated protein 2)
- cltcl1 (clathrin heavy chain like 1)
- clvs2 (clavesin 2)
- dop1a (DOP1 leucine zipper like protein A)
- dop1b (DOP1 leucine zipper like protein B)
- golph3
- golph3l (golgi phosphoprotein 3 like)
- igf2r (insulin like growth factor 2 receptor)
- inpp5ka (inositol polyphosphate-5-phosphatase Ka)
- inpp5kb (inositol polyphosphate-5-phosphatase Kb)
- klhl20 (kelch like family member 20)
- m6pr (mannose-6-phosphate receptor (cation dependent))
- marchf4a (membrane-associated ring finger (C3HC4) 4a)
- ocrl (OCRL inositol polyphosphate-5-phosphatase)
- pheta2 (PH domain containing endocytic trafficking adaptor 2)
- pi4k2a (phosphatidylinositol 4-kinase type 2 alpha)
- pi4k2b (phosphatidylinositol 4-kinase type 2 beta)
- pick1 (protein interacting with prkca 1)
- pitpnb (phosphatidylinositol transfer protein, beta)
- pitpnbl (phosphatidylinositol transfer protein, beta, like)
- plekhj1 (pleckstrin homology domain containing J1)
- rab12 (RAB12, member RAS oncogene family)
- rab13 (RAB13, member RAS oncogene family)
- rab30 (RAB30, member RAS oncogene family)
- rab31 (RAB31, member RAS oncogene family)
- rab32a (RAB32a, member RAS oncogene family)
- rab32b (RAB32b, member RAS oncogene family)
- rab38b (RAB38b, member of RAS oncogene family)
- rab38c (RAB38c, member of RAS oncogene family)
- scamp1 (secretory carrier membrane protein 1)
- scamp2 (secretory carrier membrane protein 2)
- scamp2l (secretory carrier membrane protein 2, like)
- scamp3 (secretory carrier membrane protein 3)
- scamp4 (secretory carrier membrane protein 4)
- scamp5a (secretory carrier membrane protein 5a)
- scamp5b (secretory carrier membrane protein 5b)
- si:ch1073-392o20
- si:ch211-193c2
- si:ch73-111k22
- si:dkey-102f14
- si:dkey-211e20
- si:dkey-218f9
- si:dkey-27b3
- slc24a5 (solute carrier family 24 member 5)
- sys1 (SYS1 golgi trafficking protein)
- trappc6b (trafficking protein particle complex subunit 6B)
- trappc6bl (trafficking protein particle complex subunit 6B, like)
- trappc9 (trafficking protein particle complex subunit 9)
- yipf6 (Yip1 domain family, member 6)
- zgc:162171 (zgc:162171)

Gene list: trans-Golgi network (GO:0005802)
